Bietti Crystalline Corneoretinal Dystrophy
Homo sapiens, Harmonizome dataset DisGeNET Gene-Disease Associations

OMIM mapping confirmed by DO. [SN]. (Human Disease Ontology, DOID_0050664)

Link: https://www.disgenet.org/browser/0/1/0/C1859486
Set type: disease
Association: gene-disease associations curated from genetic association studies
Measurement: genetic association by data aggregation from genome-wide association and other genetic association studies

Genes (12):
SCD, GOT2, KLKB1, CTNNA1, TIMP3, ABCA4, CYP2B6, GCG, ERBB2, FADS3, CYP4V2, EYS
